Organism: Rattus norvegicus
Source: Gene Ontology annotations
Aspect: biological process
Evidence codes: ISO sequence orthology; ISS sequence or structural similarity

Genes annotated directly (6):
- Cntf (ciliary neurotrophic factor): acts upstream of or within, ISO
- Dlx1 (distal-less homeobox 1): involved in, ISS; ISO
- Dlx2 (distal-less homeobox 2): involved in, ISS; ISO
- Notch1 (notch receptor 1): acts upstream of or within, ISO
- Sox8 (SRY-box transcription factor 8): acts upstream of or within, ISO
- Sox9 (SRY-box transcription factor 9): acts upstream of or within, ISO | involved in, ISS

Further genes annotated to more specific terms (1):
Casz1

GO term: negative regulation of photoreceptor cell differentiation
Any process that stops, prevents, or reduces the frequency, rate or extent of photoreceptor cell differentiation. An example of this process is found in Drosophila melanogaster.
Identifier: GO:0046533
Synonyms: down regulation of photoreceptor cell differentiation; down regulation of photoreceptor differentiation; down-regulation of photoreceptor cell differentiation; down-regulation of photoreceptor differentiation; downregulation of photoreceptor cell differentiation; downregulation of photoreceptor differentiation
Parent terms: is a negative regulation of neuron differentiation; is a regulation of photoreceptor cell differentiation; is a negative regulation of multicellular organismal process
Regulates: negatively regulates photoreceptor cell differentiation
Child terms with annotated genes: negative regulation of retinal cone cell fate commitment (1)
